Compounds and their targets, Probes & Drugs
Organism: Homo sapiens

PD235566: TRDMT1 (covalent)
PD235568: TRDMT1 (covalent)
PD235558: TRDMT1 (covalent; biochemical pActivity 4.49)
PD224368: TRDMT1 (covalent; biochemical pActivity 4.64)
PD224356: TRDMT1 (covalent; biochemical pActivity 4.71)
PD224380: TRDMT1 (covalent; biochemical pActivity 4.74)
PD224370: TRDMT1 (covalent; biochemical pActivity 4.75)
PD224376: TRDMT1 (covalent; biochemical pActivity 4.95)
PD224366: TRDMT1 (covalent; biochemical pActivity 4.98)
PD224378: TRDMT1 (covalent; biochemical pActivity 5.6)
PD224374: TRDMT1 (covalent; biochemical pActivity 5.64)
PD235560: TRDMT1 (covalent; biochemical pActivity 5.72)
TREM2 agonist-3: TREM2 (agonist; biochemical pActivity 4.72)
T2M-010: TREM2 (agonist; biochemical pActivity 6.08)
TALTIRELIN: TRHR (agonist; biochemical pActivity 6.5; drug target)
PROTIRELIN: TRHR (agonist; biochemical pActivity 8.0; cellular pActivity 8.5); MLNR (biochemical pActivity 8.0; cellular pActivity 8.0); TRH-R2 (cellular pActivity 8.9)
Rovatirelin: TRHR (agonist; drug target)
Glp-Asn-Pro-AMC: TRHR (biochemical pActivity 4.32); TRHDE (biochemical pActivity 6.39)
TRH: TRHR (biochemical pActivity 6.54); TRH-B (biochemical pActivity 6.7)
POSATIRELIN: TRHR (modulator)
MeTRH: TRHR (partial agonist; biochemical pActivity 8.5)
PD193999: TRI (inhibitor; covalent)
HGC652: TRIM21 (biochemical pActivity 7.26)
TRIM24/BRPF1-IN-2: TRIM24 (biochemical pActivity 6.01); BRPF1 (biochemical pActivity 5.94)
CYCLOPENTANONE: TRIM24 (biochemical pActivity 6.87); TRIM33 (biochemical pActivity 6.63)
PD217710: TRIM24 (cellular pActivity 5.07)
dTRIM24: TRIM24 (degrader, binding agent; biochemical pActivity 6.47; cellular pActivity 6.92)
SALICYLADEHYDE: TRIM33 (biochemical pActivity 6.52); TRIM24 (biochemical pActivity 6.66); ERN1 (covalent)
Antifungal agent 98: TRIM33 (biochemical pActivity 6.62); TRIM24 (biochemical pActivity 6.8)
DCZ0415: TRIP13 (biochemical pActivity 4.66)
DCZ5418: TRIP13 (biochemical pActivity 4.82)
PD215904: TRIREDRAFT_53220 (cellular pActivity 8.82)
PD215900: TRIREDRAFT_53220 (cellular pActivity 8.89)
PD215910: TRIREDRAFT_53220 (cellular pActivity 8.89)
ALT-PG2: TRIREDRAFT_53220 (cellular pActivity 9.0)
PD215912: TRIREDRAFT_53220 (cellular pActivity 9.0)
PD215892: TRIREDRAFT_53220 (cellular pActivity 9.05)
PD215902: TRIREDRAFT_53220 (cellular pActivity 9.05)
PD215906: TRIREDRAFT_53220 (cellular pActivity 9.1)
PD215905: TRIREDRAFT_53220 (cellular pActivity 9.15)
